Compound: fludrocortisone
Species: Homo sapiens
Database: DSigDB
Evidence: PubChem bioassay activity

Targets (4):
- NR3C1 (nuclear receptor subfamily 3 group C member 1): Potency 0.0425 uM; Ratio Potency (uM) 0.0425266 uM; Ratio Potency (uM) 0.0448597 uM
- AR (androgen receptor): Ratio Potency (uM) 0.0162927 uM; Potency 0.019 uM; Ratio Potency (uM) 0.0205113 uM; Potency 0.0531 uM
- ESR1 (estrogen receptor 1): Potency 4.7308 uM
- TDP1 (tyrosyl-DNA phosphodiesterase 1): Potency 26.6086 uM
